Phenotype: abnormal metanephric ureteric bud development
Species: Mus musculus
Database: Mouse Genome Informatics, Mammalian Phenotype annotations of single-gene genotypes
Description: any anomaly in the development of the portion of the ureteric bud tube that contributes to the morphogenesis of the metanephros
Identifier: MP:0011457
Synonyms: abnormal metanephrogenic diverticulum
Parent terms: is a abnormal kidney development; is a abnormal ureteric bud morphology

Genes whose perturbation gives this phenotype (5):
- Emx2 (empty spiracles homeobox 2): Emx2<tm1Sia>/Emx2<tm1Sia> PMID:9165114
- Fgf10 (fibroblast growth factor 10): Fgf10<tm1Ska>/Fgf10<tm1Ska> PMID:11062007
- Dspp (dentin sialophosphoprotein): Dspp<tm1Kul>/Dspp<tm1Kul> PMID:16937369
- Lgr4 (leucine-rich repeat-containing G protein-coupled receptor 4): Lgr4<tm1.2Knis>/Lgr4<tm1.2Knis> PMID:21523854
- Bcl2 (B cell leukemia/lymphoma 2): Bcl2<tm1Sjk>/Bcl2<tm1Sjk> PMID:7840250
